Organism: Homo sapiens
Source: Enrichr library DisGeNET
Set type: genes associated with a disease
Resource: https://www.disgenet.org

Genes (91):
ABCF1 ACHE AIRE BCL2 BMP7 CASQ1 CASQ2 CCL2 CCN1 CCN2 CD28 CD34 CD40 CD40LG CD44 CD68 CD80 CD86 CHUK CLN3 CRABP1 CTLA4 CXCL10 CXCL8 CYP1A1
DEFA3 FOS GAPDH GNL1 GSTP1 HLA-A HLA-C HMGA2 HSPA1A HSPA1B HSPA4 HT ICAM1 IFIH1 IFNG IGF1R IGFBP5 IKBKB IL10 IL12B IL13 IL18 IL1A IL1B IL1RN
IL2 IL23A IL23R IL4 IL5 IL6 ITGAE LEP LINC01193 LTA MT-CO2 MYC MYD88 NFKB1 NR3C1 PPARA PPARG PRR3 PTGS2 PTPN12 PTPN22 RBP1 SCD SFRP1 SNED1
SOCS3 SST SSTR1 SSTR2 ST3GAL5 ST8SIA1 STAT1 TG TGFB1 THY1 TNF TPO TPP1 TSHR UACA ZFP36

Gene set: Thyroid associated opthalmopathies
